GO term: cerebral cortex GABAergic interneuron migration
Species: Homo sapiens
Database: Gene Ontology annotations
Description: The migration of GABAergic interneuron precursors from the subpallium to the cerebral cortex.
Identifier: GO:0021853
Parent terms: is a interneuron migration from the subpallium to the cortex; is a interneuron migration; part of cerebral cortex GABAergic interneuron development
Aspect: biological process
Evidence codes: ISS sequence or structural similarity

Genes annotated directly (3):
- DRD2 (dopamine receptor D2): involved in, ISS
- LHX6 (LIM homeobox 6): involved in, ISS
- DRD1 (dopamine receptor D1): involved in, ISS
